# GO0019900 kinase binding

Organism: Mus musculus
Source: miEAA, miRWalk GO mature

microRNAs (31):
- mmu-let-7b-5p
- mmu-miR-103-3p
- mmu-miR-107-3p
- mmu-miR-124-3p
- mmu-miR-125b-5p
- mmu-miR-136-5p
- mmu-miR-146a-5p
- mmu-miR-15a-5p
- mmu-miR-17-5p
- mmu-miR-181a-5p
- mmu-miR-181b-5p
- mmu-miR-19b-3p
- mmu-miR-200a-3p
- mmu-miR-223-3p
- mmu-miR-24-3p
- mmu-miR-26a-5p
- mmu-miR-297a-5p
- mmu-miR-301b-3p
- mmu-miR-30a-5p
- mmu-miR-30b-5p
- mmu-miR-30c-5p
- mmu-miR-30d-5p
- mmu-miR-30e-5p
- mmu-miR-324-3p
- mmu-miR-335-5p
- mmu-miR-340-5p
- mmu-miR-362-5p
- mmu-miR-425-5p
- mmu-miR-541-5p
- mmu-miR-7b-5p
- mmu-miR-9-5p
